# NONHSAG052623

Organism: Homo sapiens
Source: miEAA, NPInter mature

microRNAs (6):
- hsa-miR-135b-5p
- hsa-miR-212-5p
- hsa-miR-3064-3p
- hsa-miR-335-3p
- hsa-miR-379-3p
- hsa-miR-433-3p
